Curated Gene Ontology annotations of one organism
Evidence codes: ISS sequence or structural similarity

mitochondrial electron transport, NADH to ubiquinone (biological process, GO:0006120)
- MT-ND2 (NADH-ubiquinone oxidoreductase chain 2): involved in, ISS

mitochondrial respiratory chain complex I assembly (biological process, GO:0032981)
- MT-ND2: involved in, ISS

NADH dehydrogenase (ubiquinone) activity (molecular function, GO:0008137)
- MT-ND2: enables, ISS
- MT-ND4L (NADH-ubiquinone oxidoreductase chain 4L): enables, ISS

mitochondrial inner membrane (cellular component, GO:0005743)
- MT-ND2: located in, ISS
- MT-ND4L: located in, ISS

respiratory chain complex I (cellular component, GO:0045271)
- MT-ND4L: part of, ISS

Organism: Metachirus nudicaudatus
